beta-catenin binding
Caenorhabditis elegans, Gene Ontology annotations

Binding to a catenin beta subunit.

Identifier: GO:0008013
Parent terms: is a protein binding
Aspect: molecular function
Evidence codes: IBA biological aspect of ancestor; IEA electronic annotation; IPI physical interaction

Genes annotated directly (13):
- apr-1 (Adenomatous polyposis coli protein;Adenomatous polyposis coli protein-related protein 1): enables, IPI with bar-1 PMID:11560894; IEA; IBA
- daf-16 (Forkhead box protein O): enables, IPI with bar-1 (part of cellular response to oxidative stress) PMID:15905404
- deb-1 (Vinculin): enables, IBA
- frk-1 (Fer-related kinase 1): enables, IPI with hmp-2 PMID:15958510
- hmp-1 (Alpha-catenin-like protein hmp-1;Vinculin): enables, IPI with hmp-2 PMID:11560894; IBA
- hmr-1 (Cadherin-related hmr-1): enables, IPI with hmp-2 PMID:10952315; IPI with hmp-2 PMID:12847081; IPI with hmp-2 PMID:26412237
- lin-23 (F-box domain-containing protein;F-box/WD repeat-containing protein lin-23): enables, IPI with bar-1 PMID:15820693
- lit-1 (Serine/threonine kinase NLK): enables, IPI with wrm-1 PMID:25548171
- magi-1 (Guanylate kinase;Membrane-associated guanylate kinase, WW and PDZ domain-containing protein 2;PDZ domain-containing protein): enables, IPI with hmp-2 PMID:19551147
- pop-1 (Protein pop-1): enables, IPI with bar-1 PMID:10952315; IPI with wrm-1 PMID:11560894; IPI with bar-1 PMID:11560894; IPI with bar-1 PMID:15935762; 1 more
- pry-1 (Axin-like protein pry-1): enables, IBA
- rsa-2 (Regulator of spindle assembly protein 2): enables, IPI with sys-1 PMID:25819561
- ZK1248.19 (Beta-catenin-interacting ICAT domain-containing protein): enables, IEA
